Organism: Homo sapiens
Source: Harmonizome
Sets of proteins participating in pathways from Reactome, updated for 2024

Loss of Function of TGFBR2 in Cancer: TGFB1, TGFBR1, TGFBR2
MET interacts with TNS proteins: HGF, ITGB1, MET, TNS3, TNS4
TET1,2,3 and TDG demethylate DNA: TDG, TET1, TET2, TET3
Metal sequestration by antimicrobial proteins: LCN2, LTF, S100A7, S100A7A, S100A8, S100A9
pexidartinib-resistant FLT3 mutants: FLT3
Regorafenib-resistant KIT mutants: KIT
APC truncation mutants are not K63 polyubiquitinated: APC
MET Receptor Activation: HGF, HGFAC, HPN, MET, SPINT1, SPINT2
Sorafenib-resistant PDGFR mutants: PDGFRA
sorafenib-resistant FLT3 mutants: FLT3
PTEN Loss of Function in Cancer: PTEN
Signaling by FGFR2 amplification mutants: FGFR2
RPIA deficiency: failed conversion of R5P to RU5P: RPIA
TGFBR2 MSI Frameshift Mutants in Cancer: TGFB1, TGFBR2
Enhanced cleavage of VWF variant by ADAMTS13: ADAMTS13, COL1A1, COL1A2, VWF
Negative regulation of TCF-dependent signaling by DVL-interacting proteins: CCDC88C, CXXC4, DVL1, DVL2, DVL3
linifanib-resistant FLT3 mutants: FLT3
MPS VI - Maroteaux-Lamy syndrome: ARSB
MPS IX - Natowicz syndrome: HYAL1
Regulation of PAK-2p34 activity by PS-GAP/RHG10: ARHGAP10, PAK2
Regulation of gap junction activity: GJA1, SRC, TJP1
Methionine salvage pathway: ADI1, APIP, ENOPH1, GOT1, MRI1, MTAP
MTF1 activates gene expression: CSRP1, MTF1, SNCB
Signalling to ERK5: MAP2K5, MAPK7
Nef mediated downregulation of CD28 cell surface expression: AP2M1, CD28
Toxicity of tetanus toxin (tetX): VAMP2
Blockage of phagosome acidification: ATP6V1H
Interconversion of polyamines: PAOX, SAT1, SMOX
PAOs oxidise polyamines to amines: PAOX, SMOX
Signaling by FGFR3 fusions in cancer: FGFR3

Collection: Reactome Pathways 2024
